myosin light chain binding
Dictyostelium discoideum, Gene Ontology annotations

Binding to a light chain of a myosin complex.

Identifier: GO:0032027
Parent terms: is a myosin binding
Aspect: molecular function
Evidence codes: IDA direct assay; IEA electronic annotation; IPI physical interaction

Genes annotated directly (3):
- myoC (class I myosin): enables, IDA PMID:21671662
- myoD (class I myosin): enables, IPI with mlcD PMID:12826013; IEA
- myoB (class I myosin): enables, IDA PMID:16415352; IEA
